Spleen_CT1_Plasma Cell
Homo sapiens, Harmonizome dataset HuBMAP ASCT+B Annotations

Link: http://purl.obolibrary.org/obo/CL_0000786
Set type: cell type
Association: gene-cell type associations from curated genetic association studies
Measurement: association by various assays and literature curation

Genes (7):
SDC1, XBP1, KRT20, CXCR4, IRF4, CD27, JCHAIN
